abnormal maxillary dental arch morphology
Mus musculus, Mouse Genome Informatics, Mammalian Phenotype annotations of single-gene genotypes

any structural anomaly of the dental arch formed by the teeth of the maxilla (upper jaw bone)

Identifier: MP:0030255
Synonyms: abnormal superior dental arch morphology; abnormal upper dental arch morphology
Parent terms: is a abnormal dental arch morphology

Genes whose perturbation gives this phenotype (1):
- Gli2 (GLI-Kruppel family member GLI2): Gli2<tm1Blnw>/Gli2<tm1Blnw> PMID:19056373
